Organism: Homo sapiens
Source: miEAA, miRPathDB GO Biological process mature

microRNAs (3):
hsa-miR-101-3p, hsa-miR-155-5p, hsa-miR-34a-5p

microRNA set: canonical Wnt signaling pathway involved in negative regulation of apoptotic process
